Structure: adult fruitless aIP3 neuron
Species: Drosophila melanogaster
Database: Alliance of Genome Resources curated wild-type expression
Description: Adult fruitless neuron with its soma located on the surface of the ventrolateral protocerebrum and arborization in the ventrolateral protocerebrum (Yu et al., 2010).
Identifier: FBbt:00110547
Synonyms: fru-aIP3
Parent terms: is a supraesophageal ganglion neuron; is a fruitless expressing neuron; is a adult CNS neuron

Genes expressed here (1):
- fru (fruitless): (adult stage, immunohistochemistry) PMID:24440391; (adult stage, in situ reporter) PMID:24440391
